Gene set: Sessile_cell
Species: Homo sapiens
Database: Enrichr library Jensen TISSUES
Set type: genes or proteins expressed in a tissue or cell type
Resource: http://tissues.jensenlab.org/

Genes (9):
- CLPP (caseinolytic mitochondrial matrix peptidase proteolytic subunit)
- RND3 (Rho family GTPase 3)
- GRPEL1 (GrpE like 1, mitochondrial)
- CAND1 (cullin associated and neddylation dissociated 1)
- OPN1LW (opsin 1, long wave sensitive)
- CLPB (ClpB family mitochondrial disaggregase)
- GFM1 (G elongation factor mitochondrial 1)
- BCLAF1 (BCL2 associated transcription factor 1)
- CLPX (caseinolytic mitochondrial matrix peptidase chaperone subunit X)
